# Positive Regulation of Macromolecule Biosynthetic Process (GO:0010557)

Organism: Homo sapiens
Source: Enrichr library GO Biological Process 2026
Set type: genes annotated to a Gene Ontology biological process
Resource: http://www.geneontology.org/

Genes (344):
ABCB10, ACTA1, ACTA2, ACTC1, ACTG1, ACTG2, ADAM19, ADM2, ADTRP, AFDN, AGR2, AKT1, AKT2, ALOX12B, AMH, ANGPT1, ANK2, ANK3, APP, AR, ATF2, ATF4, ATM, ATP13A2, AVP,
AVPR2, AZU1, BMP2, BMP4, BMP6, BMP7, BMPR1A, BMPR1B, BMPR2, BRAF, BRCA1, BRDT, C1QTNF1, CALCOCO1, CALCR, CCL19, CCL2, CCL21, CCL3, CD28, CD34, CD36, CD3E, CD74, CDH5,
CDK5R1, CELF1, CHP1, CIITA, CITED1, CITED2, CLDN19, CLDN3, CLDN5, CLEC7A, CLU, CNTF, CRP, CSF1, CSF2, CTCF, CTCFL, CTSH, CUX2, CXCL8, DDRGK1, DDX3X, DGKQ, DHX36, DKK1,
DLL1, DLL4, DNAJA4, DNMT1, DNMT3B, DTNBP1, DYRK2, E2F1, EGF, EGR1, EIF2AK3, EMILIN1, EPB41L4B, EPHB2, EPHX2, EPM2AIP1, ERCC6, ERP29, ETS1, EZR, F3, FBLN1, FCER2, FER1L6, FGF2,
FGF8, FGFR4, FN1, FOXD1, FUBP1, FUBP3, GAS6, GATA2, GATA5, GCGR, GCK, GJA1, GPER1, GSK3A, GSK3B, GSN, HAND2, HCFC1, HDAC1, HFE, HGF, HGS, HIF1A, HINFP, HMGA2,
HMGN5, HOXA5, HOXD3, HPN, HSPA1A, HSPA1B, HSPH1, IAPP, ID2, IFNG, IFNGR1, IFNL1, IGF1, IGF2, IL13, IL1A, IL1B, IL32, IL33, IL4, IL6, INHBA, INS, INSR, IRS1,
IRS2, ITGAX, ITGB8, JAK2, KLF4, KRAS, LAMP3, LAMTOR5, LDB1, LEF1, LGALS9, LGALS9B, LGALS9C, LILRB1, LRP3, MAP2K1, MAP2K2, MAPK11, MAPK14, MAPK8, MAPK9, MARK1, MAZ, MBIP, MED1,
MED23, MED26, MEF2C, MITF, MLLT6, MSN, MT3, MTPN, MUSK, MYC, MYCN, MYD88, MYLK2, MYOM1, NAMPT, NAT8, NFE2L2, NFKB1, NGF, NKX2-1, NKX3-1, NLRC5, NLRP12, NMD3, NOG,
NOS3, NOTCH1, NOX1, NR0B2, NR5A1, NRXN1, NTRK2, NTRK3, NTS, NTSR1, OCLN, ODAM, OLFM1, OSR1, OSR2, OVOL2, P2RX7, PARK7, PAX6, PDCD10, PDCL3, PDE2A, PDGFB, PDGFRB, PF4,
PGR, PHB1, PID1, PIK3CB, PIK3CD, PIK3R3, PIP, PKP1, PLCB1, PLCG2, PLSCR1, POU3F1, POU3F3, POU4F1, PPARG, PPARGC1A, PPM1F, PPP1R3E, PRKD2, PRKN, PRMT1, PSEN1, PTH, PTPN22, RAB27A,
RAMP1, RAMP2, RAMP3, RBMS3, RDX, RELA, REST, RFX5, RFXANK, RFXAP, RGCC, RHOXF1, RHOXF2, RHOXF2B, RIGI, RIMS1, RIPK1, RLN2, RNF207, ROBO1, ROCK1, ROCK2, RPS3, SCX, SEC16B,
SFRP4, SIRT1, SLC11A1, SLC24A3, SLC25A37, SLC26A9, SLC2A10, SLC38A2, SLC6A9, SMAD3, SMAD4, SMO, SMOC2, SNF8, SORBS1, SOX11, SOX9, SP1, SPRY2, SRPK2, SRY, STAP1, STAT3, STOX1, TADA3,
TCF23, TESC, TFAP2A, TFRC, TGFB1, TGFB2, TGFBR1, TGFBR3, TICAM1, TLE1, TLR2, TLR3, TLR4, TLR6, TLR9, TMEM119, TNF, TP53, TRAPPC2B, TREM2, TTBK1, TTN, TWIST1, TYROBP, UBR5,
VDR, VEGFA, VPS35, VSIR, VSTM2A, WNT16, WNT3, WNT3A, WNT5A, WNT6, WT1, XBP1, YAP1, ZBTB7B, ZC3H12A, ZNF580, ZNF683, ZNF804A, ZPR1
